SGK2 (serum/glucocorticoid regulated kinase 2)
Homo sapiens, KEA3, PIPs library

Content: binding partners predicted by PIPs

Interacting proteins (56):
ABL1, ACTN4, AKAP8L, AKT1, AKT3, ARNT, BRAF, CAMK1, CCNT2, CD2AP, CDHR5, CORO1C, CYTH1, DBN1, DOK5, ENO2, EVL, EXOC2, FSHB, HNRNPK, HSP90AA1, ILK, IRS1, ITGB3, JUP,
LCP1, MAPK3, MAPRE1, MTOR, NCK2, NEK8, NFATC2, NHERF2, PDPK1, PKN1, PKN2, PRKAA2, PRKACA, PRKCB, PRKCE, PRKCI, PRKCZ, PRKDC, PSMC1, PTK2B, RAC1, RAVER1, RPS6KA1, RPS6KB1, RPS6KB2,
SGK1, SGK3, TRIM39, WDHD1, YWHAH, YWHAQ
